Organism: Homo sapiens
Source: ChEA3 tissue library, breast
Content: genes co-expressed with the factor in samples of this tissue

Co-expressed genes (300):
SCAF1, SIX5, POLRMT, FIZ1, PPP1R12C, PIP5K1C, BTBD2, FKBP8, MAP1S, CIC, MED25, SF3A2, FZR1, TMEM259, CTBP1, MIB2, LZTS2, FBXW5, FAAP100, MAP3K11, ZNF358, EPN1, ABHD17A, LTBP3, INTS1,
ZNF628, FBRSL1, FASTK, NCOR2, SNAPC4, IRF2BP1, PTPN23, PRR12, ZNF205, LRP3, SSBP4, GRAMD1A, SYMPK, PLEKHM2, SBNO2, SPPL2B, TNRC18, CAPN10, ZNF213, LMF2, WDR24, PAK4, RNPEPL1, PIGQ, MED16,
BICRA, STRN4, ZNF316, GLIS2, CAMTA2, PTOV1, NFIC, ZC3H3, SCAP, CPTP, EML3, PLEKHH3, MAP3K6, SLC38A10, ATN1, ANAPC2, ATP13A2, RFNG, NCKAP5L, ATP13A1, CAPN15, TAF1C, RHOT2, CSNK1G2, PKD1,
GAA, DMPK, NEURL4, DGKQ, TNK2, UBALD1, CEP170B, CLCN7, HSF1, HGS, INPP5E, PHRF1, ZNF444, SCAMP4, SLC2A4RG, CLASRP, AHDC1, TBC1D10B, AGRN, WDR81, AGAP3, DGKZ, TYK2, MGRN1, MIER2,
TECPR1, FHIP2B, TP53I13, TBKBP1, ACAP3, PKD1P6, RAB11B, LRCH4, STK25, NUCB1, MAP2K7, WDTC1, RP11-1212A22.1, FBXL19, TSC2, PNKP, WIZ, TBC1D17, RNF31, MIIP, KMT2B, DCAF15, TUBGCP6, STK11, OBSL1,
EHMT2, ARMC5, MAU2, TESK1, TRMT2A, TRABD, HDAC7, TLE2, ARHGEF10L, SHC2, ARVCF, RING1, SORBS3, HDAC10, SCRN2, RP11-514P8.6, RUSF1, NISCH, PACS2, TAB1, ZNF524, CABIN1, DPP7, TLE5, FBXO46,
PWWP2B, ZDHHC1, DHX34, ZNF775, DVL1, IDUA, FAM234A, RABL6, ZNF787, C1orf159, TELO2, XAB2, PFKL, RP11-958N24.1, PGAP6, COL18A1, ZNF777, PPP1R37, GPSM1, SHARPIN, SH3GL1, PKD1P1, REPIN1, ERF, INAFM1,
SCRIB, ZNF784, ZYX, PPAN-P2RY11, MXD4, VPS51, FLYWCH1, MCRIP1, WDR6, CAMSAP3, ZBTB48, GNA11, LZTR1, DMWD, GPAA1, FOXP4, ZMIZ2, PLD3, VPS9D1, MBD3, PIDD1, MTA1, SGSH, PICK1, PELP1,
CC2D1A, ZBTB7B, ARHGEF17, MIDN, PPP1R16A, ANKRD11, SNRNP70, PLXNB2, OGFR, AMDHD2, TAF6L, MAPK8IP3, ZNF282, NPDC1, BCAR1, TEAD3, WASH7P, PLEKHA4, TMEM86B, DUS1L, ABCA7, BRF1, D2HGDH, LAMA5, ARFGAP1,
ENKD1, BCL3, DOCK6, SLC39A13, GLI4, INF2, RTEL1-TNFRSF6B, USP20, LTBP4, ZFTRAF1, NOTCH3, MAFK, SLC75A1, B4GALNT4, ZBTB45, KRABD3, FBXW4, ARSA, MEX3D, LMF1, CNKSR1, RAI1, TCIRG1, TMEM129, CCDC106,
ZER1, RAB11FIP3, ZBTB17, SGSM2, TAF6, FRMD8, TEPSIN, HDAC5, AP3D1, EFS, MZF1, RP11-274B21.3, MEGF6, NSMF, ARHGAP33, CEP131, MAN2C1, PCBP4, NOXA1, ZNF579, ZNF653, CRIP2, WBP1, GRK2, RHBDF1,
CPSF1, SGSM3, HECTD3, SHKBP1, INTS11, SLC4A2, SLC12A7, NELFB, ADGRL1, CHERP, MAN2B1, MLLT1, TNFRSF14, RERE, RAB40C, DCHS1, PCED1A, BAHCC1, ANO8, GPS1, ADAMTS10, TRAPPC14, CDC42EP1, ATG4B, PNPLA2

Transcription factor: ZNF865 (zinc finger protein 865)
